# DMS53 (part 2 of 2)

Organism: Homo sapiens
Source: Harmonizome dataset CCLE Cell Line Gene CNV Profiles
Set type: cell line
Association: gene-cell line associations by copy number variation of gene across cell lines
Measurement: copy number variation by microarray

High copy number, continued:
KCTD10, GPN3, VPS29, FAM216A, NLGN2, ATP2A2, SPEM2, SPEM1, NEGR1, GPR78, RAD9B, PPTC7, IL1R1, SLC35G6, POLR2A, CHRNB1, UBE3B, ZBTB4, SH3TC1, PLEKHB1, DHRS9, ALDH2, NDUFA12, RELT, TMEM102,
FGF11, NAPG, MYH10, LOC339166, STK39, ACOX3, ATXN7L3B, COA4, MRPL48, NDEL1, APCDD1, PAAF1, RBM47, TRMT44, MPPE1, ATP8B1, CASP10, RB1CC1, ZNF519, SPATA6, PIK3R6, SPC25, LOC100505978, NOSTRIN, SLC9A7P1,
PLSCR3, KAT6A, TBC1D8, CRY1, KRR1, GLIPR1, LOC643770, TMEM256-PLSCR3, GARIN6, LINC03042, KCTD8, ABLIM2

Low copy number (1448):
LARGE1, LINC00333, FAM86DP, FNBP1, LOC389033, UGGT1, HS6ST1, PTPN18, IMP4, VMA22, SMPD4, CCDC74B, MED15P9, POTEF, ARL6IP6, ATAD2, GUCD1, SNRPD3, COQ6, AK3, EIF2S1, PLEK2, ATP6V1D, LGALS1, CARD10,
CDC42EP1, MFNG, LGALS2, GGA1, SH3BP1, NOL12, PDXP, SPOPL, YY1P2, TPST2, MMADHC, RND3, ANKRD30BL, LOC401010, TUBA3D, MAP3K19, MIR663B, CXCR4, DARS1, ACMSD, CCNT2, CCNT2-AS1, LOC100507600, LINC01120, LINC03124,
RAB6D, MIR3679, MIR128-1, ARHGEF4, POTEE, CCDC74A, FAM168B, PLEKHB2, LOC440910, ARL5A, STAM2, FAR2P2, AMER3, GPR148, KIF5C, KLHL6, THSD7B, RAB6C, EPC2, RPRM, RIF1, MIR4773-2, MIR4773-1, NMI, TNFAIP6,
RBM43, RPGRIP1, RAB2B, TOX4, METTL3, SNORD8, SUPT16H, OR10G3, SNORD9, SALL2, OR5AU1, TMEM253, LINC00641, POM121L9P, SEC14L2, CCDC157, KIAA1656, RNF215, SELENOM, MTFP1, SMTN, INPP5J, SF3A1, OSM, CASTOR1,
TBC1D10A, RFPL1S, RFPL1, LIF, MIR3653, SNORD125, AP1B1, ZMAT5, UQCR10, ASCC2, SLC35E4, SEC14L4, SDC4P, SEC14L3, SEC14L6, TCN2, PES1, MTMR3, MIR3200, GSK3B, DAZL, DPH3, OXNAD1, MIR563, MCM6,
RAB6C-AS1, GARIN2, MIR4270, METTL6, SH3BP5-AS1, COL6A4P1, CAPN7, FGD5-AS1, MRPS25, ANKRD28, CCDC174, POM121L10P, TOP1P2, PIWIL3, BCRP3, GGT1, LRRC75B, DOCK9, LHFPL7, CRYBB3, LOC100128531, LRRC55, APLNR, LSM3, NKX2-8,
NKX2-1, SFTA3, RHBDD3, HDAC11, RNASE2, TPPP2, NDRG2, SLC39A2, ZNF219, RNASE7, RNASE8, ARHGEF40, PIP4P1, APEX1, KLHL33, OSGEP, RNASE10, PNP, SNORD126, TTC5, RPPH1, OR4K17, CCNB1IP1, OR11H4, OR4N5,
RNASE12, OR11H6, TEP1, OR4K13, OR11G2, OR4K14, OR4K15, RNASE3, LIMK2, PLA2G3, RNF185, DRG1, PIK3IP1, PATZ1, MIR3928, SNORA79, H1-0, GCAT, EIF3L, ANKRD54, GALR3, MIR659, MIR658, EIF3D, FOXRED2,
IL2RB, SSTR3, CSF2RB, CIMIP4, TST, NCF4, MPST, CYTH4, RAC2, LL22NC01-81G9.3, IFT27, BAIAP2L2, MICALL1, POLR2F, C22orf23, TMEM184B, CSNK1E, SLC16A8, MAFF, ADORA2A, NGLY1, OXSM, LINC00692, TOP2B, MIR4442,
SGO1-AS1, SGO1, TUG1, MORC2, MORC2-AS1, KYNU, NXPH2, MZT2A, MIR4784, CHCHD4, ISX, MIR4764, LCT, RAB3GAP1, MN1, TEX41, BABAM2, HNRNPC, SUSD2, GGT5, FAM194C, NIPSNAP1, HORMAD2, CABP7, NEFH,
EPM2AIP1, DCLK3, MIR3714, DUSP18, PDCD6IP, GAL3ST1, OSBP2, PLCL2, SUSD5, UBP1, MIR128-2, GPD1L, FAR2P1, MIR885, CHEK2, TIMP4, COLQ, HACL1, EAF1, NR2C2, RBSN, FGD5, GRIP2, LRRC3B, SSRP1,
CNOT12, PRG2, PRG3, P2RX3, SGSM1, XPC, SRRD, HPS4, TFIP11, ASPHD2, EIF1B, LYPD6, MKRN2OS, TSEN2, RPL32, SNORA7A, MKRN2, TMEM40, NR1D2, LINC00691, HSCB, MIR548J, EDDM3A, EDDM3B, RNASE1,
RNASE6, EMID1, OR6S1, VSTM2L, LINC01192, MAGI1, HMGXB4, MIR3909, TOM1, MCM5, RASD2, APOL6, RNASE11, METTL17, FBXW4P1, NUP210, RNASE9, RFPL3S, RFPL3, RTCB, RFPL2, RNASE2CP, AP1B1P1, YWHAH, YWHAH-AS1,
SLC43A1, TIMM10, CCK, HIGD1A, CYP8B1, KRABD1, CRYBB1, CRYBA4, GTF2A1, MIR4534, SOX10, PICK1, FARP1, PITPNB, TTC28-AS1, MIR3199-1, MIR3199-2, EOMES, PALS1, VENTXP7, CMC1, POMGNT2, PP2D1, SATB1, SNRK-AS1,
SNRK, SH3BP5, UBXN4, CDRT15P3, LOC100288637, ARHGAP11B, THOC5, GAS2L1, RASL10A, XBP1, EWSR1, CCDC117, TMPPE, FBXL2, ZNF860, DYNC1LI1, CMTM6, TAMM41, GHRLOS, GHRL, LINC00852, BRK1, FANCD2OS, LOC401052, CIDECP1,
EMC3, FANCD2, BRPF1, OGG1, CAMK1, TADA3, ARPC4, CPNE9, CIDEC, PRRT3-AS1, CRELD1, JAGN1, PRRT3, IL17RE, VHL, CAV3, THRB-AS1, MIR4792, BTD, ZEB2-AS1, ZEB2, NEK10, SLC43A3, UPB1, KIAA1671,
SNORA6, SNORA62, RPSA, SLC22A13, CSRNP1, WDR48, OXSR1, MOBP, XIRP1, GORASP1, CCR8, LOC285762, SLC25A38, FGD5P1, RPL14, ZNF620, ZNF621, ZNF619, ENTPD3, ACVR2B-AS1, ACVR2B, NKIRAS1, RPL15, ZNRF3-AS1, C22orf31,
MLH1, FBXO7, LINC00620, PTH1R, PRSS42P, PRPF40A, CES5AP1, ZDHHC8BP, STT3B, LOC339666, SLC5A4, C22orf42, UBE2E1, BTBD18, SELENOH, MED19, TMX2, CLP1, MIR130A, SMTNL1, SERPING1, YPEL4, ZDHHC5, RTN4RL2, CTNND1,
SS18L2, ZBTB47, ACKR2, NKTR, KLHL40, CCDC13-AS1, CCDC13, ZNF662, TIMP3, PABPC1P2, PISD, DEPDC5, AZI2, OSBPL10-AS1, EFHB, KCTD17, TMPRSS6, C1QTNF6, PVALB, CACNG2, ABHD5, EXOSC7, CDCP1, TCAIM, CLEC3B,
ZNF445, MIR4791, RAB5A, ZNF35, ZNF660, ZNF197, KAT2B, XCR1, KIAA1143, ZNF501, ZNF502, ZKSCAN7, TMEM158, CCR9, CXCR6, LZTFL1, LYPD1, HNMT, GASK1A, TOP3B, GADL1, CT45A5, CHD8, OR10G2, OR4E2,
CNOT10, APRG1, TRANK1, CCR4, CRTAP, CMTM8, SEC13, LHFPL4, RPUSD3, HRH1, SLC6A1-AS1, IL17RC, MTMR14, LINC00606, SSUH2, RAD18, ORC4, RFTN1, MYD88, TTC21A, PLCD1, VILL, MIR26A1, WNT7A, CRYBB2,
TPRXL, HIC2, CNTF, ZFP91, ZFP91-CNTF, CAND2, ANG, THUMPD3-AS1, RNASE4, SETD5, KCNH8, STAC, ZNF697, ADAM30, NBPF7P, REG4, FMNL2, NOTCH2, IGLL1, NRADDP, CCDC12, LYZL4, HMOX1, MYL3, APOL5,
MB, SNTN, RBM15B, MANF, PARP2, PRICKLE2-AS3, PRICKLE2-AS2, RSPH14, GNAZ, PSMD6, PSMD6-AS2, LINC00994, PRICKLE2-AS1, NBEAL2, UBE2L6, TMX2-CTNND1, SEC22C, PPM1F, OR6Q1, OR9I1, OR10W1, OR1S1, OR1S2, OR9Q2, OR10Q1,
OR5B17, OR5B3, OR5B2, OR5B12, OR5B21, LPXN, CAMP, MIR4443, CDC25A, SPINK8, NME6, TREX1, ZNF589, SFI1, CCDC51, PLXNB1, TMA7, ATRIP, WNT5A, P2RX6, P2RX6P, SLC7A4, LRRC74BNL, CCR1, CLDN5,
LINC00895, MIR4272, MIR138-1, MIR564, TMEM42, LARS2-AS1, TGM4, LOC339862, LIMD1, LIMD1-AS1, APEH, MST1, SLC6A20, KIF15, SACM1L, EIF1B-AS1, CDHR4, RNF123, AMIGO3, GMPPB, INKA1, MIR5193, UBA7, MST1R, MON1A,
CAMKV, GPR62, RRP9, PCBP4, ACY1, ABHD14A, PARP3, ABHD14B, RPL29, ABHD14A-ACY1, IQCF5, IQCF1, IQCF2, TRAIP, POC1A, LINC00696, BSN-DT, BSN, MIRLET7G, SERPIND1, ALAS1, TWF2, TLR9, PPM1M, HSD3B1,
YPEL1, STIMATE-MUSTN1, STIMATE, MUSTN1, ALS2CL, GOLGA4, PRSS50, TRIM71, LOC100132146, MIR301B, MIR130B, ARPC4-TTLL3, TTLL3, TATDN2, LINC00312, PRSS46P, SLC4A7, TMEM43, POM121L4P, ACAA1, DLEC1, CX3CR1, SCN11A, ENTPD3-AS1, SCN10A,
EXOG, MAN1A1, LRRFIP2, GRM2, IQCF6, IQCF4P, IQCF3, RAD54L2, THUMPD3, ZRANB3, ATP1A1, ATP1A1-AS1, MAB21L3, HSD3B2, MIR320B1, ZNRF3, TMEM229B, TMEM191C, RFT1, GPC5, PRR14L, LINC00622, PHGDH, MIAT, CDRT15P1,
CRKL, COX10, UFD1, KIF9, DCAF1, UCN2, SHISA5, RNASE13, C3orf49, THOC7, OR4L1, PRICKLE2, CHCHD10, C22orf15, MMP11, VPREB3, ZNF70, DRICH1, ARPP21, HHATL, SERPINA3, MIR4793, CYP4F30P, IP6K2, PTPN23,
LARGE-AS1, KLHL18, CSPG5, DALRD3, WDR6, MIR425, NDUFAF3, MIR191, IMPDH2, P4HTM, SLC25A20, MIR3938, PRKAR2A, LRTM1, MIR548B, ACTR8, SELENOK, PRPS2, TRIOBP, TXN2, ELFN2, LRRC74B, AIFM3, LRRC2, CCR2,
CCR3, CCR5, ERC2-IT1, CCRL2, MIR3136, ESRG, CRIPTO, GP1BB, SEPTIN5, SEPT5-GP1BB, TOPAZ1, ZDHHC3, KLHL22, DGCR6L, MIR1286, RTN4R, HAO2, RBM5-AS1, RBM5, NAA80, HYAL3, IFRD2, IP6K1, GNAI2, LSMEM2,
SEMA3B, SNAP29, SLC2A11, MIF, MIF-AS1, DERL3, KBTBD8, ACVR2A, CACNB4, MAN1A2, VTCN1, TRIM45, SNORD19, SNORD69, NEK4, SNORD19B, SPCS1, TMIE, CNTNAP2, SLC6A1, OXTR, MIR2681, IL17RB, SLC6A6, GRK3,
TMEM191A, IGLL3P, ITIH4, TMF1, WARS2, CAMKMT, TTF2, MIR942, SLC22A15, NHLH2, CD58, PRKCD, CD2, TBX15, SEZ6L, DCP1A, METTL21C, MIR548AS, BIVM-ERCC5, ERCC5, TEX30, COX10-DT, C22orf39, MRPL40, FBXW12,
SETD2, TMEM89, SLC26A6, CELSR3, MIR711, COL7A1, UQCRC1, ELAC2, BPIFC, RGL4, DENND6A, ARHGEF3-AS1, TASOR, ASB14, ARF4, APPL1, RAF1, CFC1, OR9Q1, ELP6, PDHB, KCTD6, RPP14, ACOX2, FAM107A,
MIR1226, QARS, ARIH2OS, ARIH2, CACNA2D3-AS1, FAM184A, APOL2, THAP7-AS1, RTP3, PCCA-AS1, UBA3, ARL6IP5, MIR4787, MIR4306, C3orf18, HEMK1, LINC00693, TBX1, CISH, ZNF74, SLC38A3, GNAT1, SEMA3F, ZMYND10, NPRL2,
CYB561D2, TMEM115, TUSC2, HYAL2, DUSP7, RASSF1, CIMIP7, NICN1, AMT, TCTA, GPX1, IHO1, DAG1, MIR135A1, GLYCTK, RBFOX2, SDF2L1, GPC6, ITIH1, GLT8D1, GNL3, SCO1, MAGOH2P, ADPRM, MYH3,
NT5DC2, UQCC5, NISCH, SEMA3G, TNNC1, LMOD3, STAB1, MIR4705, ANO10, MIR4756, QTMAN, TEX264, CEP15, FEZF2, PTGFRN, VANGL1, GUSBP11, LRTM3, ZCWPW2, METTL21EP, BIVM, POGLUT2, TPP2, KIF9-AS1, SPECC1L,
HMGCS2, TSSK2, ESS2, PFKFB4, PROK2, GPR27, SLC5A1, PDE12, SLMAP, DNASE1L3, R3HDM1, PXK, DCT, DHX30, USP19, CCDC71, LAMB2, LAMB2P1, KLHDC8B, EIF4ENIF1, QRICH1, SMARCC1, MIR4761, APOL1, RNA5SP411,
THAP7, LZTR1, TMTC4, ARHGAP15, SCARF2, MAPKAPK3, LARS2, HYAL1, RBM6, MAGI1-AS1, FAM3D, C3orf62, MIR4271, LINC00460, WDR82, DISP1, TMEM220, SGCZ, UBE2E2, CRYBB2P1, PIRT, TMEM238L, FGF14-AS2, RAB36, CHDH,
SLC10A2, PTPRG-AS1, LINC02167, CASQ2, ZIC5, ZIC2, LRRN1, KREMEN1, CNTN4-AS2, TKT, FKSG29, SHQ1, MIR623, DGCR11, SYNPR-AS1, TRNT1, YDJC, GSC2, LINC00870, THRB, HESX1, DNAH12, LINC00670, OR8U8, NCKIPSD,
UBE2L3, MED15, TGDS, SOX21, GPR180, LTF, THSD4, BHLHE40, ABHD6, CFAP20DC, CDC45, MYRIP, USP4, OXGR1, SLC22A14, WDR3, DNAH1, SPAG17, GDAP2, TM9SF2, TENT5C, LINC00359, ITIH3, LIG4, CMTM7,
RAP2A, POU1F1, CHMP2B, MIR4795, SLC6A11, LMCD1, ATP2B2, ZNF654, C3orf38, HTR1F, PPARG, FGF14-IT1, MYO16-AS1, ARGLU1-DT, XYLB, IRS2, CD101, EFNB2, PCDH17, GXYLT2, CABIN1, CLASP2, VGLL4, LOC100130700, UBAC2-AS1,
ARGLU1, LOC283914, DGCR5, PI4KAP2, EGOT, ADAMTS9-AS2, IPO5, CRBN, SLITRK1, MYOCD, SPATA12, DNAJC3, VIPR1, NDFIP2-AS1, UBE2MP1, LOC146481, CTNNB1, MIR4790, EDEM1, BHLHE40-AS1, CACNA2D2, CGGBP1, MYCBP2-AS1, MIR1284, MBNL2,
BAP1, ABHD13, PBRM1, PHF7, VGLL3, LINC00443, EOGT, MYH2, ADORA2A-AS1, LINC00698, GPR183, GPR18, RBM26, MIR18A, MIR92A1, MIR17, MIR20A, MIR19A, MIR17HG, MIR19B1, RBM26-AS1, ATXN7, FYCO1, MYO18B, POU4F1,
SLC25A26, DIAPH3-AS2, APOL3, IL5RA, SYN2, MZT2B, ING1, IL17RD, NDFIP2, GPC6-AS2, NAXD, COMT, LOC284865, LINC00896, MIR185, ZDHHC8, LOC388849, TRMT2A, RANBP1, MIR3618, PLA2G6, TNFSF13B, SOX1, ARL8B, MIR3665,
ACOD1, FBXL3, BTF3P11, CCDC116, SPRY2, LINC00343, SLITRK6, PPIL2, FLNB, UBAC2, DGCR2, LINC00379, LINC00410, EBLN2, PCDH20, MIR3169, PRECSIT, ANKRD10, LINC00331, GLB1, OBI1, RYBP, MIR5688, CLN5, FANCB,
MOSPD2, TUBGCP3, FAM9C, EIF4E3, RHOA, DZIP1, MAP4, GPC5-AS1, CARS2, COL4A2-AS1, TXNRD2, MIR1306, SYNPR, GGACT, LINC00433, TEX29, UGGT2, SLITRK5, MIR4500, SLAIN1, KCTD12, LINC00351, RARB, SLC15A1, RNF113B,
MAPK1, PPP4R2, DIAPH3-AS1, ATXN3L, GS1-600G8.3, LINC01203, GEMIN8, SPACA7, TLR7, TMSB4X, CCDC66, MIR622, PCCA, LMO7DN, LINC00446, MCF2L-AS1, UCHL3, DGCR8, SMIM31, PCDH9-AS3, COMMD6, MIR4500HG, LYPD6B, TTC28, SCEL,
ATP11AUN, LINC00353, ITGA9, OR7E156P, LOC642236, DOCK3, SCN5A, MIR3170, ITGBL1, DIS3, ARHGAP22, F10, F7, SETMAR, TRAPPC2, RAB9A, EGFL6, BORA, SLC25A1, HS3ST3A1, RNU6-69P, APOL4, FRMD4B, ZNF280A, ZNF280B,
HSD3BP4, TMEM163, MITF, NF2, MYCBP2, PRAME, LOC648691, MZT1, NEB, PIBF1, KLF5, PROZ, CADM2-AS2, LAMP1, CUL4A, ADPRHL1, HIRA, SUMF1, TCEANC, OFD1, GLRA2, LINC00347, LINC00381, CTAGE11P, LINC00559,
ARVCF, STK24, ARHGAP44, PCDH9-AS2, HS6ST3, ATXN8OS, PCID2, PI4KA, LINC00550, POM121L1P, GGTLC2, TANGO2, PDZRN3, DGCR6, TGFBR2, GRTP1, TDRD3, FBLN2, ASB11, DCUN1D2, LINC00348, TBC1D4, RTL10, GNB1L, MIR744,
LOC150776, SRGAP3, PPP2CB, UBXN8, GSR, RBPMS-AS1, LINC00552, ZNF18, DNAH9, SWINGN, LRIG1, CLTCL1, GAS6-DT, CDC16, UPF3A, DACH1, TUBA3E, MIR3148, SARAF, MBOAT4, TEX15, LINC00589, TMEM191B, PI4KAP1, MBD5,
RIMBP3, TMCC3, RBPMS, GRK1, ATP4B, GAS6-AS1, GPM6B, GPHN, LEPROTL1, GAS6, PURG, ARHGEF7, SMIM18, DUSP4, LINC02209, DCTN6, EXTL3, INTS9, MIR4288, RAB20, EDNRB, MIR4287, ESCO2, TMEM255B, PBK,
SNTG2, OSBPL10, CHAMP1, SLC9D1, SYN3, MIR3622A, MIR3622B, CADPS, CLU, LMCD1-AS1, PNOC, FZD3, ELP3, MGAT5, GPR39, FGL1, ARHGEF3, CHRNA2, WRN, FBXO16, TRIM35, HCCS, MSL3, ZNF395, CCDC25,
KIF13B, IRAK2, PNMA2, ARHGAP24, ASB9, IQSEC1, RASA3, GTF2E2, KLHL1, NAT2, AMELX, EPHX2, GLIS3, SUCLG2, HMBOX1, LMO7, SLC25A24, BCR, TBC1D5, IGLL5, FOXP1, ADAMDEC1, RNU6-53P, SCARA3, NAT1,
PTK2B, ATP6V1B2, LZTS1, PCM1, LINC00869, ATP11A, TRAK1, INTS10, NUGGC, LPL, NCKAP5, TLR8-AS1, TLR8, GNRH1, LZTS1-AS1, ADRA1A, NEFL, NKX3-1, STC1, IGSF3, NEFM, ADAM7, DAOA, TAFA4, PDGFRL,
ASAH1, SMARCB1, CLYBL, SLC18A1, FGF14, PPP2R2A, LOC100128993, SH2D4A, NKX2-6, NALCN-AS1, LOC286114, KCTD9, CDCA2, EBF2, DAOA-AS1, MAP2K4, TAFA1, DPYSL2, BNIP3L, FAM9B, DIAPH3, RAD1, DOCK5, FAM9A, CLDN10-AS1,
COL4A1, ENTPD4, DDT, LOC100507156, XPO7, NPM2, FGF17, DOK2, PRKCI, SFTPC, REEP4, LGI3, PHYHIP, LRRC34, TTC23L, SAMD7, LOC100128164, SEC62, MYNN, ACTRT3, MIR320A, POLR3D, PIWIL2
